Transcription factor: FOXD3 (forkhead box D3)
Species: Homo sapiens
Database: ChEA3 tissue library, brain
Content: genes co-expressed with the factor in samples of this tissue

Co-expressed genes (300):
ADAM5, RP11-702C7.2, RP11-279E1.1, RPL5P31, OR4F28P, SLC66A1LP, BCRP8, IL17REL, CTD-2182N23.1, OR5P1P, RPL7P20, WNT1, NUDT19P4, ADGRF5P2, SLC25A6P4, CICP24, DYDC2, IGKV1OR-3, SERTM2, OTP, SLN, RP11-263I1.1, ZFP42, ROR1, RP11-73B8.2,
DUX4L51, B3GALT4, GTF2IP11, PRTG, NR6A1, GDPD5, HNRNPA1P49, SP7, DNMT3B, L1TD1, LAP3P1, NFU1P2, PAFAH1B2, KRT18P9, KCNK5, TBX22, OR7E2P, GTF2F2P1, TMEM88, DNM1P34, RPL32P35, TBC1D3P2, RGL3, C7orf33, FIGN,
BLOC1S5-TXNDC5, SPATS2, ENO1, MFAP2, LIN28B, RP4-743O11.1, KRTAP21-1, EEF1A1P36, FOLR1, RP5-849H19.2, MTCO1P55, ZNF319, ACTRT2, EDNRA, GSTP1, EIF3E, AC073063.10, RP11-217O12.1, LIN28A, MMP13, TRIM28, RP11-35D5.4, RPS26P45, TUBB, CTC-311G1.1,
RPL7AP12, AVPR1B, FBN3, MMP11, NEFM, CH17-223I5.7, EXOGP1, PRDM10, CCT4, RP11-467J12.3, MTCO1P18, RP11-680G24.4, ACTB, GREM2, MPP2, RP11-321C24.4, RP11-652G5.1, NDUFA3P1, SNRPFP1, RCBTB1, HSP90AB1, CYP2S1, QPRT, OR7E161P, G3BP1,
NKX1-2, ETF1P1, RPS24P1, RP11-536L3.4, VRTN, POU5F1, NPM1, CTD-2275D10.2, RAB9BP1, TRIM71, RP11-417N10.3, MOB1A, RAB11AP1, FZD7, RAB19, CCNG1, CRIPTO, ATXN10, DNHD1, AJUBA, CEMIP2, SDR42E1, SNRNP40, SPATA31A3, KLHL17,
APOB, EIF4EP2, NKX1-1, SCRT2, ARF6, CD24, AC006499.1, ITGAD, ZNF608, CRABP1, TFAP2A, AC009963.4, PSMD11, EBF3, ROBO3, BMP4, OR7E12P, CTD-2290C23.2, RP5-1022E24.6, CCDC78, DCAF15, COL11A2, PAICS, MPZ, CHRNA5,
RP11-383F6.1, WNT3A, CCNB1IP1P1, BMP2, SINHCAF, TEK, RUMY4, FGF4, NAA50, HSPD1, CLEC18C, RP11-184C23.1, EEF1A1, APOBEC3B, ZFHX4, RP5-1136G2.1, CYTH2, FOXF1, ORC3, HNRNPA1, C1orf185, GREB1L, NONO, NCLN, ETF1,
HMGA1, AC009133.22, PRAME, RP11-17P16.2, SLC16A1, RNF133, GCSAM, RP11-810O3.2, CD96, ECEL1P1, OR2A3P, ALX3, EIF4G2, PSMA4, DMKN, CSE1L, CDH24, TNNT1, RP11-807E13.3, MAB21L2, PALM2AKAP2, NRP2, ZIC2, PRDX1, PKDCC,
GOLGA2P7, PRDM8, PIEZO1P2, RPS16P9, VARS1, GPC2, RP11-448N11.2, HIBCH, YEATS2, RP11-218F4.2, NNAT, ACTN3, SIN3A, POU4F1, ACTG1, RPS3A, RP11-252A24.2, ZNF618, FNBP1L, CTD-2021A8.2, RP1-8B22.2, SERPINB9, INSC, SET, ERBB2,
UBE3D, ELOBP4, RPL7P55, CTD-2302E22.1, ONECUT1, PAN3, NREP, PTPN13, ARID3B, ZFTA, ANXA9, AGPAT1, EFNA2, PSMB1, SPDYE14, SLC25A5P1, TMSB15B, IFT43, BTF3P8, LDHB, CCDC142, RAVER1, ARMCX6, CCNF, CDK3,
MOV10, SLC38A4, RP1-199J3.5, RP11-562A8.1, TBC1D16, DCP2, TUBB2B, ANAPC1P1, STK24P1, LMBR1L, CDX1, FGFR4, CNMD, TSHZ2, RPSAP50, RP11-648M2.1, INTS6, RPS2P5, NLRP7, ONECUT3, AC006978.6, TEAD2, CACNA1H, ZNF93, LSP1P3,
PRELID3BP5, EML4, PANX1, GJC1, DOT1L, LSR, CARM1, BCAT1, LMX1A, AARS2, TNFRSF8, XRCC6, HSPE1P3, THRAP3, MAK16, NCAPG, GIGYF1, ZNF876P, TUBB3, CCT5, CNN2, PODXL, SAR1A, PAX2, SPEM1
